Organism: Rattus norvegicus
Source: miEAA, GO Annotations indirect mature

microRNAs (1):
rno-miR-195-5p

microRNA set: negative regulation of dendritic spine maintenance (GO:1902951)
